Organism: Mus musculus
Source: Gene Ontology annotations
Aspect: biological process
Evidence codes: IMP mutant phenotype

Genes annotated directly (1):
- Mcmdc2 (minichromosome maintenance domain containing 2): acts upstream of or within, IMP PMID:27760146

GO term: meiotic recombination nodule assembly
During meiosis, the aggregation, arrangement and bonding together of strand exchange proteins (recombinases) to form small, electron dense structures in association with meiotic chromosomes.
Identifier: GO:0007146
Parent terms: is a meiotic DNA recombinase assembly
Child terms with annotated genes: late meiotic recombination nodule assembly (1)
